Gene list: regulation of post-embryonic development (GO:0048580)
Species: Caenorhabditis elegans
Database: WormEnrichr library GO Biological Process AutoRIF Predicted zscore
Set type: genes predicted for the term from their co-expression with genes already linked to it

Genes (200):
acy-1, acy-3, aex-3, ajm-1, alg-1, apa-2, apl-1, asd-2, atgp-1, attf-4, B0198.3, bam-2, blmp-1, bug-1, C02B10.3, C11E4.6, C17H11.6, C34C12.6, C34F6.10, cdh-1, cdh-9, ceh-20, ceh-6, clc-6, clc-8,
cpna-5, ctbp-1, daf-19, ddr-2, deb-1, dep-1, dmd-6, dnbp-1, dre-1, dsh-1, dyc-1, dys-1, efn-2, egl-15, egl-19, egl-30, egl-44, elt-3, eri-12, exc-5, exc-7, F10G8.8, F11D5.1, F14B8.5, F26F12.3,
F28E10.1, F32B5.7, F33G12.6, F42C5.9, F43B10.1, F54E4.3, F57A8.1, fln-2, fmil-1, frm-2, frm-3, frm-5.1, ftt-2, gfrl-1, gid-2, gldi-7, gldi-9, gly-6, H10E21.5, H11E01.3, hif-1, hlb-1, hlh-30, hum-4, hum-6,
igcm-1, inx-1, inx-12, inx-13, inx-5, jac-1, jmjd-3.1, jph-1, K05F1.6, K09F5.6, kin-2, kin-20, kin-29, klc-2, lad-2, ldb-1, let-4, lin-17, lin-59, lit-1, lrch-1, lron-3, ltd-1, madd-2, magu-2,
mig-10, mig-15, mig-39, miz-1, myrf-2, ncam-1, nep-21, nhr-1, nlg-1, nlr-1, nrx-1, nsy-4, oac-46, pan-1, pat-2, pat-4, peb-1, pes-4, pitp-1, plc-1, plx-2, pmk-3, prmn-1, pry-1, ptp-1,
ptp-3, ptrn-1, R03H10.2, rgl-1, rhgf-1, rig-1, rig-3, rrc-1, rsf-1, sad-1, scd-1, sdpn-1, sem-4, set-19, shn-1, slo-1, sma-9, smp-1, soc-2, spc-1, spv-1, subs-4, sup-12, sup-37, syd-1,
syd-2, syd-9, syg-1, syg-2, sym-2, T13C2.3, T13H5.1, T14B1.1, T19C4.1, T23F2.2, T28D6.4, tag-278, tax-6, tlp-1, tmc-2, tmem-184, tmem-24, toca-1, tpa-1, tsp-14, ttx-1, ttyh-1, uig-1, unc-112, unc-115,
unc-14, unc-2, unc-36, unc-43, unc-44, unc-49, unc-53, unc-6, unc-70, unc-73, unc-82, unc-83, vab-3, W01C8.5, W03G11.4, W06H8.6, wdr-62, Y64G10A.7, Y67D8C.9, zag-1, ZC190.4, zfh-2, zfp-1, ZK287.1, zoo-1
